Organism: Homo sapiens
Source: Enrichr library ARCHS4 TFs Coexp
Set type: genes whose expression correlates most with the named gene across public RNA-seq samples
Resource: http://amp.pharm.mssm.edu/archs4

Genes (299):
ABCA7, ABHD17A, ACIN1, ADAR, ADCY7, AKNA, AKT1, AKT2, ANAPC2, ANKRD52, ANP32A, APH1A, ARAP1, ARHGAP30, ARHGAP4, ARHGAP45, ARHGDIA, ARHGEF1, ARHGEF18, ARHGEF2, ASXL1, ATP11B, ATP13A1, ATP2A3, ATP8B2,
ATXN1L, ATXN2L, ATXN7L3, AXIN1, BAG6, BAZ2A, BCL2, BLTP2, BOD1L1, BRD2, BTBD2, CAPN15, CARD11, CARMIL2, CCAR2, CCDC88C, CDC42SE1, CDKN1B, CHD3, CHD4, CHMP4B, CHTF8, CIC, CLASRP, CLPTM1L,
CLUH, CMTR1, CNOT1, CNOT3, CPSF7, CSK, CSNK1D, CSNK1G2, CTDNEP1, CTDSP1, CTDSP2, CUL5, CUL9, CYTH1, DAZAP1, DBNL, DCAF15, DCAF8, DDX17, DDX39B, DDX42, DENND11, DENND4B, DHX38, DIAPH1,
DIDO1, DNM2, DUS1L, EDC4, EEF2, EHBP1L1, EIF4G1, EML3, ERF, ERGIC1, ETS1, FAM53B, FBRS, FBRSL1, FMNL1, FUS, FZR1, GAK, GANAB, GATAD2A, GCN1, GGA3, GIGYF1, GLYR1, GMIP,
GRK2, GRK6, GTF3C1, HCFC1, HCLS1, HDAC7, HDGF, HIRA, HNRNPA3, HNRNPL, HNRNPUL1, HNRNPUL2, HNRNPUL2-BSCL2, HTT, HUWE1, IGLC1, IGLL5, IGLV2-14, ILF3, INCENP, INO80E, INPP4A, INPPL1, INTS1, ISY1-RAB43,
ITGB7, JADE2, KDM2A, KDM3B, KDM5C, KHNYN, KHSRP, KLF13, KMT2B, KMT2D, KPNB1, LDB1, LEMD2, LENG8, LMNB1, LRCH4, MAML1, MAP2K7, MAP3K3, MAZ, MCL1, MCM3AP, MED12, MEPCE, MINK1,
MKNK2, MLLT6, MOGS, MTA2, MYBBP1A, MYO9B, NACC1, NADK, NBEAL2, NDOR1, NELFB, NEURL4, NLRC5, NOP14, NOP53, NOP9, NR2C2, NUFIP2, NUMA1, NUP153, NUP210, OGFR, OGT, PABPC4, PACS1,
PBX2, PBXIP1, PCNX3, PIEZO1, PIK3CD, PITPNM1, PKN1, PLCG1, POLG, POM121, PPP1R9B, PPP6R1, PRKCSH, PRPF19, PRPF8, PRR12, PRRC2A, PRRC2B, PTBP1, PTK2B, QSOX2, RAB35, RABL6, RAD23B, RAPGEF1,
RASA3, RASAL3, RASSF5, REPIN1, REXO1, RNF40, RNF44, RNPEPL1, RP11-325P15.1, RP11-564A8.8, RP5-1173I20.1, RPL23AP42, RPL28, SART1, SBF1, SBNO2, SCAF1, SCRIB, SEC16A, SEMA4A, SENP3, SEPTIN9, SETD1A, SETD1B, SF1,
SF3A1, SF3B2, SH2B1, SH3BP1, SH3BP5L, SH3GLB2, SIN3B, SLC7A6, SMARCD1, SMARCD2, SMCR8, SMG5, SNRNP200, SNRNP70, SP1, SRCAP, SRRM2, SRRT, STAT6, STK11, SUN2, SUPT6H, SYMPK, SYVN1, SZRD1,
TAF15, TAOK2, TAP2, TATDN2, TCF3, TEPSIN, THAP8, TLE5, TMC6, TMC8, TMEM259, TOPBP1, TRAF3, TRAF7, TRAPPC10, TRAPPC14, TRIM25, TRIM28, TRRAP, TXNDC11, TXNDC5, TYK2, U2AF2, UBP1, UBTF,
UPF1, USF2, USP19, USP36, WASH5P, WDR6, WDR81, WDR82, WDTC1, WIPF1, XAB2, XPO6, ZBED8L, ZBTB7B, ZC3H7B, ZDHHC5, ZMIZ2, ZNF276, ZNF282, ZNF316, ZNF592, ZNF598, ZNF646, ZNF865

Gene list: ZNF740 human tf ARCHS4 coexpression
